Organism: Homo sapiens
Source: Rat Genome Database disease ontology annotations
Evidence codes: IAGP association of genotype and phenotype

Genes annotated directly (4):
- MHRT (myosin heavy chain associated RNA transcript): IAGP from ClinVar PMID:24664454
- LOC126861898: IAGP from ClinVar PMID:25741868
- MYH6 (myosin heavy chain 6): IAGP from ClinVar PMID:25741868
- MYH7 (myosin heavy chain 7): IAGP from ClinVar; IAGP from OMIM; IAGP from ClinVar PMID:10024460; 27 more

Disease: distal myopathy 1
A distal myopathy that is characterized by autosomal dominant inheritance that has material basis in mutation in the MYH7 gene on chromosome 14q11.2.
Identifier: DOID:0070197
Synonyms: distal 1 myopathies; distal myopathy type 1; Gowers disease; Laing distal myopathy; Laing early-onset distal myopathy; MPD1
Parent terms: is a autosomal dominant disease; is a distal myopathy
